A1-7 dorsal acute muscle cell
Drosophila melanogaster, FlyBase phenotype annotations (phenotypic class, or the anatomical structure affected)

Any muscle cell (FBbt:00005074) that is part of some A1-7 dorsal acute muscle (FBbt:00058420).

Identifier: FBbt:00000590
Synonyms: A1-7 DA cell
Parent terms: is a dorsal acute muscle cell; is a A1-7 acute muscle cell; is a ISN innervated muscle cell of A1-7; part of A1-7 dorsal acute muscle
Child terms with annotated genes: muscle cell of A1-7 dorsal acute muscle 1 (26); muscle cell of A1-7 dorsal acute muscle 2 (5); muscle cell of A1-7 dorsal acute muscle 3 (9); abdominal 1 dorsal acute muscle cell (6); abdominal 2 dorsal acute muscle cell (13); abdominal 3 dorsal acute muscle cell (13); abdominal 4 dorsal acute muscle cell (13); abdominal 5 dorsal acute muscle cell (13); abdominal 6 dorsal acute muscle cell (13); abdominal 7 dorsal acute muscle cell (14)

Genes whose perturbation gives this phenotype (1):
- east (enhanced adult sensory threshold): east<hop-7> (pupal stage) PMID:17540360

Further genes annotated to more specific terms (32):
sing, pnt, byn, mib2, N, spdo, rho, ab, Poxm, htl, numb, vn, kn, mbc, blow, Cdk1, mir-1, klar, eve, spi, Mef2, tup, aop, Egfr, csw,
wg, insc, koi, lmd, sns, lqf, nau
